Organism: Bos taurus
Source: Gene Ontology annotations
Aspect: cellular component
Evidence codes: IEA electronic annotation

Genes annotated directly (2):
- LAMA3 (laminin subunit alpha 3): part of, IEA
- LAMB2 (laminin, beta 2 (laminin S)): part of, IEA

GO term: laminin-321 trimer
A laminin complex composed of alpha3, beta2 and gamma1 polypeptide chains.
Identifier: GO:0005612
Synonyms: laminin-7 complex; laminin-7A
Parent terms: is a laminin trimer
